microRNA set: C1orf132
Species: Homo sapiens
Database: miEAA, NPInter precursor

microRNAs (8):
- hsa-mir-421
- hsa-mir-148b
- hsa-mir-148a
- hsa-mir-24-1
- hsa-mir-196a-2
- hsa-mir-29c
- hsa-mir-6838
- hsa-mir-150
